Gene set: Uterine_fluid
Species: Homo sapiens
Database: Enrichr library Jensen TISSUES
Set type: genes or proteins expressed in a tissue or cell type
Resource: http://tissues.jensenlab.org/

Genes (12):
- SLC38A11 (solute carrier family 38 member 11)
- EPS8L2 (EPS8 signaling adaptor L2)
- SLC26A6 (solute carrier family 26 member 6)
- ARPC5L (actin related protein 2/3 complex subunit 5 like)
- GMIP (GEM interacting protein)
- SCGB1A1 (secretoglobin family 1A member 1)
- RNF183 (ring finger protein 183)
- SLC7A8 (solute carrier family 7 member 8)
- PPP1R16A (protein phosphatase 1 regulatory subunit 16A)
- FASTKD1 (FASTK mitochondrial RNA regulator 1)
- SLC38A7 (solute carrier family 38 member 7)
- NXPH3 (neurexophilin 3)
